pre-mRNA catabolic process
Gallus gallus, Gene Ontology annotations

The chemical reactions and pathways resulting in the breakdown of the unspliced pre-mRNA (pre-messenger RNA).

Identifier: GO:1990261
Synonyms: pre-mRNA decay; unspliced RNA decay
Parent terms: is a RNA catabolic process
Aspect: biological process
Evidence codes: IEA electronic annotation

Genes annotated directly (1):
- ZPR1 (ZPR1 zinc finger): involved in, IEA
